# STK31 (serine/threonine kinase 31)

Organism: Homo sapiens
Source: KEA3, ARCHS4.coexp library
Content: genes co-expressed with the kinase across public RNA-seq samples

Co-expressed genes (300):
ANKRD7, TATDN2P1, NPFFR1, TEX12, ZNF280B, GLIPR1L2, NBEAP1, H2AC1, MPC1L, TDRD6, CCDC73, TOPAZ1, EFCAB3, NLRP5, FBXO48, CPEB1, PPIAP25, TSPYL5, TSPY10, TEX30, VN1R64P, FBXO15, SMC1B, H1-6, ANKRD62P1,
HORMAD1, SLC14A2, INO80C, MAEL, MAGEB18, FXYD6P2, FAM228B, RANBP2, ZCWPW1, CT47A3, KCTD19, ANHX, ANKRD20A1, MEIKIN, MYO3B, SPATA17, TDRD10, TDRD1, ZPBP2, DCAF12L1, ZBTB43, OR51A6P, SYCP3, SLC22A25, NUP210L,
IGHV3-57, SIGLECL1, POM121L1P, TSGA10, NXNL2, SLC2A14, OR10G9, PDZD7, SSX3, PCDHB1, FKBP6, HNRNPA1P54, TDRD15, DCAF4L1, DMRTB1, CCDC144A, OR2M2, DMRT1, ADAMTSL3, REXO1L1P, ZNF716, FAM9C, OPN4, ESCO2, RARRES2P6,
OR52Z1, GYG2P1, TDRD9, MAP7D2, CCDC172, ZBTB8B, MAJIN, RASEF, PGBD4, HORMAD2, KCNV1, OR10D1P, OLA1P3, ACTRT1, MAGEB16, SBNO1, BRDT, RABAC1, MAGEA7P, USP9YP11, CA5A, INCA1, EFCAB6, PHF7, SLC60A2P1,
GADL1, NF1P9, TP53TG3, HSF2, SALL4P5, PPP4R3C, ZNF333, MAGEB1, REXO1L6P, CT47B1, ANKRD20A19P, GSTO2, HTN1, CT47A9, KIR3DX1, CCDC90B, MAGEC2, ANKRD62, DPPA2, CCDC42, HENMT1, ZNF519P1, FAM170A, MYADML, MROH2B,
HDGFL1, CAPRIN2, TEX15, MOV10L1, BAGE2, PIWIL4, ASZ1, CELP, MORC1, IQCB1, ADAD1, SMC3, GPLD1, DDX4, TSPY6P, MAGEB2, DMWD, TEX11, HFM1, MAGEB3, TSPY7P, CTCFL, ZNF200, SERPINA13P, CT47A4,
MYCBPAP, PSMA8, ZNF169, TKTL2, ANKRD31, LYPD4, MAGEC1, ZNF19, DDX53, OR4V1P, HERC5, LDHC, CLUHP4, OR5M7P, POLN, WFDC1, MYO15A, RBM22P2, EPPIN, CT47A2, PIAS2, CAPN10, USHBP1, ZNF471, RPL23AP76,
TRIM73, FSIP2, ZNF891, KDM4D, TENT5D, RNF212B, NANOS2, CT47A10, FAM221A, CNR2, PAGE2B, BTBD7P1, ASPA, SLC25A31, ETFBKMT, DMRTC2, LUZP4, TP53TG3C, OR2T1, TMEM212, ADAD2, SPATA22, KLF11, CCDC171, POTEC,
SHCBP1L, CFAP92, SKOR1, OR2AD1P, ZNF713, MTCO3P4, TPTE, CCNB3, WDR87, GAGE12H, TFDP3, STPG1, SYCP2, MAGEB6, TP53TG3F, DENND2C, IGFL4, DCAF4L2, AQP7P3, PIWIL1, S100PBP, TSPY2, TCF23, SPATA6L, RPAP2,
PKD1L2, SYCE1, MCF2L2, CCDC169, TPH2, SOX30, NUGGC, VRK3, RBM44, FBXO47, MTHFD2P1, ALG1L1P, MIPOL1, WTIP, PNLDC1, ZDHHC15, NOBOX, ZNF518A, MOGAT3, CCDC178, SLC4A1AP, ZNF519P3, TSPYL6, LARP7P3, KIF6,
SYCP1, TUBBP8, OR7D2, ZNF99, SSX2B, RAD51AP2, AKNAD1, ASB3, CEP43, CFAP69, SPATA8, HCAR1, CT47A8, PACRGL, LPIN3, TPTE2P2, FOXL2NB, AK9, LDHAL6A, RBM46, HTN3, ATP9B, ZNF541, PHF8, SPATA4,
FRK, DAZL, SPO11, BEND4, RDH16, TKTL1, TEX14, DMC1, CRIP1, INTU, CT47A5, FAM90A12, USP31, DDX43, CCDC122, SSX2, PIWIL2, BPIFC, NXF2, DLEU1, GALR1, AKR1B15, GSG1, ASTN2, RNF17
